Organism: Nakaseomyces glabratus CBS 138
Source: Gene Ontology annotations
Aspect: biological process
Evidence codes: IEA electronic annotation

Genes annotated directly: acts upstream of or within, IEA (5):
CAGL0I08195g, CAGL0M09207g, GPA1, STE2, STE3

Further genes annotated to more specific terms (5):
BCY1, CAGL0D03168g, CAGL0G09020g, CAGL0K09790g, CAGL0L10230g

GO term: G protein-coupled receptor signaling pathway
The series of molecular signals initiated by a ligand binding to its receptor, in which the activated receptor promotes the exchange of GDP for GTP on the alpha-subunit of an associated heterotrimeric G-protein complex. The GTP-bound activated alpha-G-protein then dissociates from the beta- and gamma-subunits to further transmit the signal within the cell. The pathway begins with receptor-ligand interaction, and ends with regulation of a downstream cellular process. The pathway can start from the plasma membrane, Golgi or nuclear membrane.
Identifier: GO:0007186
Synonyms: G protein coupled receptor protein signaling pathway; G protein coupled receptor protein signalling pathway; G-protein coupled receptor protein signal transduction; G-protein coupled receptor protein signaling pathway; G-protein coupled receptor signalling pathway; G-protein-coupled receptor protein signalling pathway
Parent terms: is a signal transduction
Child terms with annotated genes: adenylate cyclase-modulating G protein-coupled receptor signaling pathway (6)
